Organism: Homo sapiens
Source: Harmonizome dataset GO Biological Process Annotations 2015
Set type: biological process

Genes (27):
- ADCYAP1 (adenylate cyclase activating polypeptide 1)
- ALS2 (alsin Rho guanine nucleotide exchange factor ALS2)
- BCL2 (BCL2 apoptosis regulator)
- BDNF (brain derived neurotrophic factor)
- CCK (cholecystokinin)
- DBI (diazepam binding inhibitor, acyl-CoA binding protein)
- DEAF1 (DEAF1 transcription factor)
- DRD1 (dopamine receptor D1)
- DRD4 (dopamine receptor D4)
- FBXL20 (F-box and leucine rich repeat protein 20)
- GABRA5 (gamma-aminobutyric acid type A receptor subunit alpha5)
- GNG7 (G protein subunit gamma 7)
- GRIK2 (glutamate ionotropic receptor kainate type subunit 2)
- GRIN2B (glutamate ionotropic receptor NMDA type subunit 2B)
- GRM7 (glutamate metabotropic receptor 7)
- HTR1A (5-hydroxytryptamine receptor 1A)
- HTR2C (5-hydroxytryptamine receptor 2C)
- MAPK8IP2 (mitogen-activated protein kinase 8 interacting protein 2)
- MDK (midkine)
- MECP2 (methyl-CpG binding protein 2)
- NEUROD2 (neuronal differentiation 2)
- NPY2R (neuropeptide Y receptor Y2)
- NR2E1 (nuclear receptor subfamily 2 group E member 1)
- PDE8B (phosphodiesterase 8B)
- PENK (proenkephalin)
- USP46 (ubiquitin specific peptidase 46)
- VDAC1 (voltage dependent anion channel 1)

Gene set: behavioral fear response
An acute behavioral change resulting from a perceived external threat. (Gene Ontology, GO_0001662)
Link: http://amigo.geneontology.org/amigo/term/GO:0001662
